Organism: Gallus gallus
Source: Gene Ontology annotations
Aspect: biological process
Evidence codes: IEA electronic annotation

Genes annotated directly: involved in, IEA (6):
- RIN2 (Ras and Rab interactor 2)
- DSP (desmoplakin)
- A0A8V0ZHG0
- KDR (kinase insert domain receptor)
- CD34 (CD34 molecule)
- RAPGEF2 (Rap guanine nucleotide exchange factor 2)

GO term: positive regulation of vasculogenesis
Any process that activates or increases the frequency, rate or extent of vasculogenesis.
Identifier: GO:2001214
Synonyms: positive regulation of vascular morphogenesis
Parent terms: is a positive regulation of cell differentiation; is a regulation of vasculogenesis
Regulates: positively regulates vasculogenesis
